Compound: CANNABIDIOL
Species: Homo sapiens
Database: DGIdb

Targets (8):
- ABCC5 (ATP binding cassette subfamily C member 5): PharmGKB
- AOC1 (amine oxidase copper containing 1): PharmGKB
- CNR1 (cannabinoid receptor 1): modulator, negative modulator; ChEMBL, GuideToPharmacology
- GPR18 (G protein-coupled receptor 18): agonist; GuideToPharmacology
- GPR55 (G protein-coupled receptor 55): inhibitor; GuideToPharmacology
- SLC15A1 (solute carrier family 15 member 1): PharmGKB
- TRPM8 (transient receptor potential cation channel subfamily M member 8): blocker; GuideToPharmacology
- TRPV2 (transient receptor potential cation channel subfamily V member 2): activator; GuideToPharmacology
